# D-dopachrome decarboxylase activity

Organism: Homo sapiens
Source: Gene Ontology annotations
Aspect: molecular function
Evidence codes: IDA direct assay; IEA electronic annotation; IMP mutant phenotype

Catalysis of the reaction: D-dopachrome + H+ = 5,6-dihydroxyindole + CO2.

Genes annotated directly (1):
- DDT (D-dopachrome tautomerase): enables, IDA PMID:8267597; IMP PMID:9480844; IEA

Identifier: GO:0033981
Synonyms: dopachrome decarboxylase activity
Parent terms: is a carboxy-lyase activity
